Relations of Homo sapiens LPP in curated interaction databases, through Pathway Commons

LPP interacts with ACTB (BioGRID) [PMID 34079125]; ACTN1 (HPRD) [PMID 12615977]; AGFG1 (BioGRID) [PMID 22863883]; AJUBA (BioGRID) [PMID 33961781]; ALAD (BioGRID) [PMID 22863883]; ARPC3 (BioGRID) [PMID 22863883]; ARPC4 (BioGRID) [PMID 22863883]; ATP5MF (IntAct/BioGRID/HPRD) [PMID 16169070]; ATP5PD (HPRD) [PMID 16169070]; ATRAID (IntAct/HPRD) [PMID 16169070]; CALR (BioGRID) [PMID 22863883]; CBLC (IntAct/BioGRID) [PMID 28514442, 33961781]; CCNF (BioGRID) [PMID 36114006]; CDH1 (BioGRID) [PMID 25468996]; CFTR (IntAct) [PMID 36012204]; CLNS1A (BioGRID) [PMID 22939629]; COPS5 (BioGRID) [PMID 26344197]; COQ3 (BioGRID) [PMID 33961781]; CPT1A (BioGRID) [PMID 22939629]; CTNNA1 (BioGRID) [PMID 37381005]; CUL3 (BioGRID) [PMID 35563538]; DARS1 (BioGRID) [PMID 35831314]; DBNL (BioGRID) [PMID 22863883]; DCP1A (BioGRID) [PMID 29395067]; DPP9 (BioGRID) [PMID 22863883].
LPP interacts with DYRK1A (BioGRID) [PMID 30979931]; EFL1 (BioGRID) [PMID 22863883]; EFTUD2 (BioGRID) [PMID 28515276]; EGLN2 (BioGRID) [PMID 22286099]; ELAVL1 (BioGRID) [PMID 19322201]; ESR2 (BioGRID) [PMID 29509190]; EZR (BioGRID) [PMID 34079125]; FBXW7 (BioGRID) [PMID 33658012]; FEN1 (BioGRID) [PMID 22863883]; FGFR1 (IntAct/BioGRID) [PMID 35384245]; FHL2 (BioGRID) [PMID 33961781]; FKBP10 (BioGRID) [PMID 22863883]; G3BP1 (BioGRID) [PMID 26777405]; GFAP (BioGRID) [PMID 34079125]; GMPPA (BioGRID) [PMID 26344197]; GSK3A (BioGRID) [PMID 36779422]; GSK3B (BioGRID) [PMID 36779422]; HDAC2 (BioGRID) [PMID 30737378]; HNRNPL (BioGRID) [PMID 22939629, 28611215]; HOOK2 (IntAct) [PMID 34882091]; HSPA1A (BioGRID) [PMID 32687490]; HSPA1B (BioGRID) [PMID 32687490]; HSPA5 (BioGRID) [PMID 22939629]; HSPA7 (BioGRID) [PMID 32687490]; HSPBP1 (BioGRID) [PMID 22863883].
LPP interacts with IMPDH2 (BioGRID) [PMID 34079125]; IPO11 (BioGRID) [PMID 22863883]; KIAA0408 (BioGRID) [PMID 33961781]; KRT19 (BioGRID) [PMID 34079125]; LASP1 (IntAct) [PMID 22665060]; LPXN (IntAct/BioGRID) [PMID 28514442, 33961781]; MAPRE1 (BioGRID) [PMID 34079125]; MRPL38 (IntAct/BioGRID) [PMID 28514442, 33961781]; MTNR1A (IntAct/BioGRID) [PMID 26514267]; NAA40 (BioGRID) [PMID 33916271]; NHERF2 (BioGRID) [PMID 33961781]; NIF3L1 (BioGRID) [PMID 22863883]; NINL (IntAct/BioGRID) [PMID 26638075]; NPLOC4 (BioGRID) [PMID 22863883]; NTAQ1 (IntAct/BioGRID) [PMID 28514442, 33961781]; OGT (BioGRID) [PMID 22863883]; P3H1 (BioGRID) [PMID 22863883]; PDLIM7 (IntAct/BioGRID) [PMID 28514442, 33961781]; PEX14 (BioGRID) [PMID 34079125]; PFN1 (BioGRID) [PMID 34079125]; PICALM (BioGRID) [PMID 26344197]; PLEKHG2 (BioGRID) [PMID 33961781]; PML (BioGRID) [PMID 34795231]; PNPO (BioGRID) [PMID 22939629]; POT1 (BioGRID) [PMID 20634563].
LPP interacts with PPME1 (BioGRID) [PMID 22863883]; PPP2CA (BioGRID) [PMID 35271311]; PPP2R1A (IntAct/BioGRID) [PMID 19156129, 26496610, 28330616, 33961781]; PPP2R3A (IntAct/BioGRID) [PMID 28514442, 33961781]; PPP2R5D (BioGRID) [PMID 22863883]; PRKN (BioGRID) [PMID 35256949]; PRNP (BioGRID) [PMID 36543142]; PRPH (BioGRID) [PMID 34079125]; PTPN21 (IntAct/BioGRID) [PMID 27880917, 28675297]; RANGAP1 (BioGRID) [PMID 22863883]; RDX (BioGRID) [PMID 22863883, 34079125]; RHOBTB1 (BioGRID) [PMID 31871319]; RIN3 (IntAct/BioGRID) [PMID 32552912]; RNF2 (BioGRID) [PMID 24457600]; RNF43 (BioGRID) [PMID 34702444]; ROR2 (IntAct/BioGRID) [PMID 35384245]; RPRD1B (BioGRID) [PMID 22863883]; SAE1 (BioGRID) [PMID 22863883]; SCRIB (HPRD) [PMID 16137684]; SERPINB2 (IntAct/BioGRID) [PMID 28514442, 33961781]; SH2D3C (IntAct/BioGRID) [PMID 31980649]; SH3GLB1 (BioGRID) [PMID 22863883]; SHPRH (IntAct) [PMID 16169070]; SLU7 (BioGRID) [PMID 33961781]; SQSTM1 (BioGRID) [PMID 34079125].
LPP interacts with STK11 (IntAct/BioGRID) [PMID 34591612]; SURF2 (BioGRID) [PMID 22863883]; SUZ12 (BioGRID) [PMID 24457600]; SYNE3 (BioGRID) [PMID 34079125]; TERF1 (BioGRID) [PMID 20634563]; TERF2 (BioGRID) [PMID 20634563]; TES (BioGRID) [PMID 28378594]; TINF2 (BioGRID) [PMID 20634563]; TJP2 (IntAct/BioGRID) [PMID 22665060, 34079125]; TPRKB (BioGRID) [PMID 22863883]; TRIM67 (BioGRID) [PMID 36215168]; UBE3A (BioGRID) [PMID 22863883]; UFM1 (BioGRID) [PMID 22863883]; UNC13D (BioGRID) [PMID 35831314]; VASP (BioGRID/HPRD) [PMID 10637295, 34079125]; VCL (BioGRID) [PMID 34079125]; VHL (BioGRID) [PMID 22286099]; VIM (BioGRID) [PMID 34079125]; VIRMA (BioGRID) [PMID 29507755]; WASF3 (IntAct/BioGRID) [PMID 28514442, 33961781]; XPO1 (BioGRID) [PMID 26673895]; YWHAH (IntAct/BioGRID) [PMID 36931259]; ZPR1 (BioGRID) [PMID 22863883]; ZRANB1 (BioGRID) [PMID 35944360]; ZYX (BioGRID) [PMID 34079125].
LPP is in a complex with PPP2CA (CORUM) [PMID 26945059].